Coxsackievirus A11 vp3
Homo sapiens, Enrichr library Virus-Host PPI P-HIPSTer 2020

Set type: human proteins that interact, or are predicted to interact, with a virus or viral protein
Resource: http://phipster.org/

Genes (41):
- APP (amyloid beta precursor protein)
- ARHGEF4 (Rho guanine nucleotide exchange factor 4)
- ATM (ATM serine/threonine kinase)
- ATP1B1 (ATPase Na+/K+ transporting subunit beta 1)
- BRCA1 (BRCA1 DNA repair associated)
- C4BPB (complement component 4 binding protein beta)
- CD46 (CD46 molecule)
- CD55 (CD55 molecule (Cromer blood group))
- CD8A (CD8 subunit alpha)
- CFH (complement factor H)
- CFHR1 (complement factor H related 1)
- CFHR2 (complement factor H related 2)
- CFHR3 (complement factor H related 3)
- CFHR4 (complement factor H related 4)
- CFHR5 (complement factor H related 5)
- CSMD1 (CUB and Sushi multiple domains 1)
- CSMD2 (CUB and Sushi multiple domains 2)
- CSNK2A1 (casein kinase 2 alpha 1)
- EP300 (EP300 lysine acetyltransferase)
- FBLN7 (fibulin 7)
- FN1 (fibronectin 1)
- GABBR1 (gamma-aminobutyric acid type B receptor subunit 1)
- GRB2 (growth factor receptor bound protein 2)
- ICAM1 (intercellular adhesion molecule 1)
- ITSN1 (intersectin 1)
- LILRB1 (leukocyte immunoglobulin like receptor B1)
- NPM1 (nucleophosmin 1)
- SELP (selectin P)
- SFN (stratifin)
- SRC (SRC proto-oncogene, non-receptor tyrosine kinase)
- SRPX (sushi repeat containing protein X-linked)
- STAT1 (signal transducer and activator of transcription 1)
- STAT3 (signal transducer and activator of transcription 3)
- SVEP1 (sushi, von Willebrand factor type A, EGF and pentraxin domain containing 1)
- VCAM1 (vascular cell adhesion molecule 1)
- YWHAB (tyrosine 3-monooxygenase/tryptophan 5-monooxygenase activation protein beta)
- YWHAE (tyrosine 3-monooxygenase/tryptophan 5-monooxygenase activation protein epsilon)
- YWHAG (tyrosine 3-monooxygenase/tryptophan 5-monooxygenase activation protein gamma)
- YWHAH (tyrosine 3-monooxygenase/tryptophan 5-monooxygenase activation protein eta)
- YWHAQ (tyrosine 3-monooxygenase/tryptophan 5-monooxygenase activation protein theta)
- YWHAZ (tyrosine 3-monooxygenase/tryptophan 5-monooxygenase activation protein zeta)
